# positive regulation of activated CD8-positive, alpha-beta T cell apoptotic process (GO:1905404)

Organism: Mus musculus
Source: miEAA, GO Annotations indirect mature

microRNAs (5):
- mmu-miR-466l-5p
- mmu-miR-466i-5p
- mmu-miR-466d-5p
- mmu-miR-466k
- mmu-miR-16-5p
